Rhabdoid tumor of the kidney
Homo sapiens, Human Phenotype Ontology gene annotations

A highly aggressive, extremely rare neoplasm of the kidney that is usually seen in children. The term rhabdoid is used because the tumor cells resemble rhabdomyoblasts but lack myogenic markers, and pathologic diagnosis requires familiarity with these microscopic features plus awareness that adult onset is possible. It can be associated with abnormalities of chromosome 22. It is characterized by the presence of cells with a large eccentric nucleus, prominent nucleolus, and abundant cytoplasm.

Identifier: HP:0034402
Synonyms: Malignant rhabdoid tumor of the kidney; Malignant rhabdoid tumour of the kidney
Parent terms: is a Renal neoplasm; is a Rhabdoid tumor

Genes with this phenotype in their diseases (1):
- SMARCA4 (SWI/SNF related BAF chromatin remodeling complex subunit ATPase 4): rhabdoid tumor predisposition syndrome 2 (OMIM:613325, 1/2)
